negative regulation of T cell mediated immunity
Macaca mulatta, Gene Ontology annotations

Any process that stops, prevents, or reduces the frequency, rate, or extent of T cell mediated immunity.

Identifier: GO:0002710
Synonyms: down regulation of T cell mediated immunity; down-regulation of T cell mediated immunity; downregulation of T cell mediated immunity; negative regulation of T lymphocyte mediated immunity; negative regulation of T-cell mediated immunity; negative regulation of T-lymphocyte mediated immunity
Parent terms: is a negative regulation of lymphocyte mediated immunity; is a regulation of T cell mediated immunity; is a negative regulation of adaptive immune response based on somatic recombination of immune receptors built from immunoglobulin superfamily domains
Regulates: negatively regulates T cell mediated immunity
Child terms with annotated genes: negative regulation of T cell mediated cytotoxicity (5); negative regulation of T cell cytokine production (7); negative regulation of T cell mediated immune response to tumor cell (8)
Aspect: biological process
Evidence codes: IEA electronic annotation

Genes annotated directly (1):
- CD80 (CD80 molecule): involved in, IEA

Further genes annotated to more specific terms (20):
AHR, ARG1, CD274, FOXP3, HFE, IFNB1, IL4I1, KLRC1, KLRD1, LAG3, LILRB1, MAMU-F, MAPK3, NCKAP1L, PDCD1, PTPRC, SMAD7, TBX21, UFL1, USP5
